Organism: Homo sapiens
Source: DISEASES (Jensen lab), knowledge channel; confidence from 1 to 5

Genes annotated directly (1):
- COL11A2 (collagen type XI alpha 2 chain): confidence 5, MedlinePlus

Term: otospondylomegaepiphyseal dysplasia, autosomal recessive
An osteochondrodysplasia that results from mutations autosomal recessive inheritance of mutations in the COL11A2 gene which results in enlargement of the located in epiphysis in located in hand and located in foot, distinct facial features, platyspondyly and hearing loss.
Identifier: DOID:0080026
Synonyms: chondrodystrophy with sensorineural deafness; Insley-Astley syndrome; mega-epiphyseal dwarfism; megaepiphyseal dwarfism; Nance Insley syndrome; Nance-Sweeney chondrodysplasia
Parent terms: is a autosomal recessive disease; is a sensorineural hearing loss; is a osteochondrodysplasia; is a Dwarfism
